GO0060603 mammary gland duct morphogenesis
Mus musculus, miEAA, miRWalk GO mature

microRNAs (11):
mmu-miR-101a-3p, mmu-miR-142a-3p, mmu-miR-181a-5p, mmu-miR-190a-5p, mmu-miR-30e-5p, mmu-miR-362-5p, mmu-miR-425-5p, mmu-miR-433-3p, mmu-miR-758-3p, mmu-miR-9-5p, mmu-miR-96-5p
